# succinic semialdehyde dehydrogenase deficiency

Organism: Xenopus tropicalis
Source: Alliance of Genome Resources disease annotations
Evidence codes: IEA electronic annotation

A gamma-amino butyric acid metabolism disorder that is characterized by a deficiency of succinic semialdehyde dehydrogenase resulting in elevated levels of gamma-hydroxybutyric acid.

Associated genes (1):
- aldh5a1 (aldehyde dehydrogenase 5 family member A1): implicated via orthology, IEA based on ALDH5A1 (Hsa)

Identifier: DOID:0060175
Synonyms: 4-hydroxybutyric aciduria; 4-hydroxybutyricaciduria; GABA metabolic defect; gamma-hydroxybutyric acidemia; gamma-hydroxybutyric aciduria; SSADH
Parent terms: is a gamma-amino butyric acid metabolism disorder; is a Developmental Disabilities; is a amino acid metabolic disorder
